Gene list: Sleeplessness
Species: Homo sapiens
Database: Enrichr library DisGeNET
Set type: genes associated with a disease
Resource: https://www.disgenet.org

Genes (44):
CLOCK, HMBS, HCRT, MEIS1, ABCB6, PER3, CLIP2, CTCF, HTR2A, CACNA1D, HLA-DRB1, LRRK2, LIMK1, DRD2, HLA-DQB1, ADORA2A, ZNF365, PAX6, OPRM1, OPRK1, TBL2, GTF2IRD1, LMX1B, DELEC1, CYP2B6,
DCTN1, WDR27, RFX3, GTF2I, FREM3, SCFD2, CPOX, MIR182, AHR, SRY, RFC2, PRKDC, GABRB3, SLC6A4, ENPP6, BAZ1B, PSMD9, ELN, PRNP
